Gene list: Chronic renal failure [CKD]
Species: Homo sapiens
Database: Enrichr library PheWeb 2019
Set type: genes mapped to variants associated with a trait
Resource: http://pheweb.sph.umich.edu/

Genes (22):
ATL2, CBLB, LRFN2, NXPH2, PPP2CA, AXIN2, MACROH2A2, XTBD1, FMO4, NALF1, SEC63, CDKL3, CACNA2D3, IGSF21, RORA, NUP50, RGS9, KHDRBS3, CTD-2410N18.5, CCDC54, IRX2-DT, N4BP1
